# Generalized dominant dystrophic epidermolysis bullosa

Organism: Homo sapiens
Source: Enrichr library Rare Diseases AutoRIF ARCHS4 Predictions
Set type: genes associated with a disease
Resource: https://amp.pharm.mssm.edu/geneshot/

Genes (200):
PRNP AJUBA TMEM63B SERINC2 CDCP1 SEMA3C SDC4 GPC1 KRT5 CD59 CHST3 TBC1D2 ADGRF4 ITGAV CPA4 IRF6 LAMC2 LAMB1 AMOTL1 FRMD6 KIRREL1 GPR87 AHNAK COL7A1 ITGB1
MRC2 PNLIPRP3 ZDHHC5 FN1 ADAM9 SLC35F3 SNX33 IRS1 SH2D5 ITGB4 MYO1B EXT1 EXT2 OSMR C1orf116 KRT6B LAMB3 ITGA6 LIMA1 CCDC9B BNC1 FZD6 TENM2 IL20RB CRIM1
DCBLD1 KLK5 SLC16A3 NECTIN1 COL17A1 CLDN1 JUP DSC3 CDH13 FNDC3B TGFA PXN LTBP2 HAS3 BCAR3 ACTN4 GNG12 SERPINB5 ARSI NDST1 LPCAT2 GJB3 RAB11FIP5 LAD1 TNFRSF12A
CALML3 FKBP9 PTHLH MYOF CAST RRBP1 PKP1 LAMC1 KRT6A FBLIM1 SEC61A1 THSD4 ARTN GALNT3 ANXA8L1 ACTN1 IQGAP1 CLCA2 MICALL1 GJB4 PKP3 SLK CDH3 TGFBI TGFBR2
GJB2 DSE FAT2 PVR SDC1 IGFL3 PTPRK SH3PXD2A ALS2CL CKAP4 IFNWP19 SLC2A9 TNS4 BMP1 SLC38A2 C22orf23 TP63 MYO1E AMIGO2 CAV2 KCTD11 AREG CD109 MET CAV1
HTRA1 SLC9A1 EHD2 NIBAN2 DSG3 TINAGL1 SFN PTGFRN GALNT2 EPHA2 AHNAK2 SEMA4B APP ITGA2 PLEC ITPR3 NRG1 ECE1 FLNA PLXNA1 SEMA3F FSTL3 F3 S100A14 CLTB
KRT75 KRT7 RAET1G PLCH2 CAPN1 MICAL2 KRT17 ANXA8 KIF13A GJB5 COL16A1 CLMP ENTPD7 SACK1G MMP14 JAG1 TRIM29 KRT14 PERP MYH9 MMP10 IRX4 FLNB NT5E LRP10
SEC14L2 SHC1 PTPN14 CD151 ITGA3 IFFO2 DSP LAMP1 THBS1 SMTN ITGB6 CHPF2 NFE2L1 FGFBP1 LAMA3 TMBIM1 SLC12A4 CNOT12 CAPN2 S100A16 TPM4 PLOD2 FERMT1 DUSP7 DSC2
